Organism: Homo sapiens
Source: Harmonizome dataset GO Biological Process Annotations 2015
Set type: biological process

Genes (8):
AICDA, APOBEC1, APOBEC2, APOBEC3C, APOBEC3F, APOBEC3G, APOBEC3H, CDA

Gene set: cytidine metabolic process
The chemical reactions and pathways involving cytidine, cytosine riboside, a widely distributed nucleoside. (Gene Ontology, GO_0046087)
Link: http://amigo.geneontology.org/amigo/term/GO:0046087
